Organism: Homo sapiens
Source: ChEA3 tissue library, breast
Content: genes co-expressed with the factor in samples of this tissue

Co-expressed genes (300):
KIAA1217, NR3C2, SWAP70, MTUS1, TCF7L2, TRIM2, SORBS2, DNAAF9, SOX9, CACHD1, GPRC5B, TRAK1, SHROOM3, RASAL2, WWTR1, FAM13A, MAML2, SETBP1, AHR, NTN4, SYNM, SPRY2, DENND2B, FAM114A1, ZFP36L1,
PLA2R1, LPP, SMARCA2, RBFOX2, CALD1, FNDC3B, NDRG2, ARHGAP31, BHLHE41, PRICKLE1, RERE, NTRK2, ZNF532, ETV6, ZNF518B, FRY, UTRN, KIT, FBXO32, PBRM1, ZBTB7C, TRIOBP, KDR, CGNL1, CRYBG3,
DOCK9, NRP2, ZNF521, SPTBN1, RNF217, SPRY1, GPATCH8, SPRED1, AFDN, NFIX, DST, FZD1, SPEN, MACF1, ZNF827, RGL1, CNN3, ANO1, GRAMD2B, DAB2IP, PARVA, CX3CL1, ITGB8, GARRE1, H6PD,
PRAG1, SH3RF1, GLI3, ECE1, DPYSL2, MYH9, AHDC1, PTPN14, ADAMTS15, KIAA1671, ADGRL2, ZFTA, ARID1B, MAGI1, LRP6, KAZN, TPM1, LYNX1, NGFR, SVIL, ITPR1, WASF2, KANK1, NAV2, BHLHE40,
PDLIM5, KMT2E, TCF12, APP, WDTC1, WEE1, ITGA9, PPP1R12B, ARHGEF40, C1RL, FZD7, NFIA, BOD1L1, SOX10, MPZL1, ZNF264, LTBP2, NFIB, SH3RF2, MAP1B, IL17RD, TES, EHF, TAGLN, SMG6,
NFIC, TBC1D4, PLEKHG1, MBNL2, PODXL, FAM171A1, HDAC4, MYLK, CLDN8, NIBAN1, MYL9, ARHGAP42, BMP2K, GAS7, TK2, FMO2, PROM1, DOCK4, MRAS, INSR, PARP3, MPDZ, IRX1, SH3GLB1, TRIB2,
PLEKHA4, TCF4, CYYR1, DMD, SSPN, NCOA7, NISCH, SESTD1, LY75, RCAN2, ZBTB20, ADD1, MFSD6, PELI1, RHOJ, STAT3, ARHGAP26, PTPRM, BAZ2B, ANKRD17, KCTD12, ADAMTS5, APBB1, SLC28A3, MYO18A,
GRB10, PALLD, RBMS3, SKI, MID1, MAMDC2, ITGA1, CTTNBP2NL, STAC2, STIM1, NCOR1, SGCE, LIMCH1, GNA11, RUNX1, CAST, TNFRSF21, RBMS2, LOXL4, WDR19, ARHGEF10, OSBPL1A, AMOT, PACSIN2, TLN1,
MCAM, ARHGEF38, CYB5R2, EPB41L2, PNMA8A, ZNF502, SLC27A1, SAV1, MICU3, TFCP2, AK5, KCTD14, LMOD1, MAPKBP1, NAB1, CLIP4, TGFBR3, ETV1, A2M, GFOD3P, PTN, PLSCR4, ID4, TLN2, WLS,
AUTS2, SUN2, DDX17, ACTA2, BACE2, IFFO2, CCL28, ADGRF1, FGF1, PCDHGB2, AFF1, GNE, RBPMS, CHD9, CYBRD1, BBOX1, ZEB1, MSN, LRRN1, CNTNAP3B, RANBP3, MED12, AKT3, HGSNAT, ARL4C,
LIFR, SRRM1, KLHL21, TCN2, CCDC50, LTF, JMJD1C, HSD17B12, KIF13B, ZNF436, ARID5A, SASH1, SLC25A23, ACTN4, MINDY2, ZNF655, FILIP1L, IL34, SCAPER, TRABD2B, PHACTR4, NCK2, EGR2, NAV1, TNFSF10,
SPECC1L, PIGR, PALMD, ARHGAP21, CEACAM1, UACA, CTIF, USP24, PXDC1, SMARCA1, KRT15, SEPTIN11, ATF7, CHD2, CAVIN1, ANK2, VANGL2, PUM1, ARID5B, SH3PXD2A, SPON1, JUN, BRD10, CIC, RNPC3

Transcription factor: ZNF608 (zinc finger protein 608)
